Organism: Homo sapiens
Source: Harmonizome dataset COSMIC Cell Line Gene CNV Profiles
Set type: cell line
Association: gene-cell line associations by copy number variation of gene across cell lines
Measurement: copy number variation by microarray

High copy number (8):
FGF3, ANO1, FGF4, FGF19, LTO1, MIR5688, CADM2-AS2, CADM2

Gene list: SCC-15
Human tongue squamous cell carcinoma cell line. (BRENDA Tissue and Enzyme Source Ontology, BTO_0005102)
